microRNA set: RANGAP1
Species: Homo sapiens
Database: miEAA, NPInter precursor

microRNAs (1):
- hsa-mir-1301
